Organism: Homo sapiens
Source: Harmonizome dataset Reactome Pathways 2024
Set type: pathway
Association: protein-pathway associations from curated pathways
Measurement: association by literature curation

Genes (26):
STRAP, UBB, MTMR4, ZFYVE9, UBC, PPP1CB, NEDD4L, SMAD3, PPP1CC, BAMBI, TGFBR1, PPP1CA, TGFB1, PPP1R15A, RPS27A, UBA52, XPO1, PMEPA1, STUB1, SMURF1, UCHL5, SMAD7, TGFBR2, USP25, SMURF2,
SMAD2

Gene list: Downregulation of TGF-beta receptor signaling
Link: https://reactome.org/PathwayBrowser/#/R-HSA-2173788
